Organism: Mus musculus
Source: TargetScan Mouse
Method: predicted from conserved seed matches in 3' UTRs; 8mer sites are usually the strongest, then 7mer-m8 and 7mer-A1

Predicted targets whose best site is 7mer-1a (221):
Casz1, Itgb1bp2, Jund, Swt1, Cdkl3, Erc1, Zfyve26, Usp13, Ankhd1, Adat2, Proser1, Myo9a, Lrp5, Cenpm, Zfhx4, Sox12, Rnd3, Rnf139, Dlx5, Has2, Mbnl1, Arhgef12, Sox14, Yap1, Zfp281,
Nufip2, Nat10, Eef1akmt2, Abhd6, Ube3a, Med13, Mgat4a, Pym1, Eif4g3, Ebf3, Spag9, Hoxa3, Fzd8, Ldlrap1, Dnajc16, Golph3, Tsc22d2, Aebp2, Top1, Mbnl3, Prkd1, Tcf12, Oprd1, Epb41l2, Ascl1,
Pla2r1, Csrnp2, Sgms1, Klf4, Csnk2a1, Zranb1, Rbm47, Tfap2a, Arrdc3, Srrm3, Cdk5rap2, Bahcc1, Ehmt1, Ccdc171, Sec23a, Uqcc5, Nr2f2, Pde11a, Samtor, Ap3m1, Bmpr1b, Cyb5b, Mstn, Serbp1, Coro2a,
Slc35b2, Gpm6a, Tmem65, Sox6, Phlpp1, Sox21, Pax6, Trps1, Kcnj3, Acsl3, Ube2e2, Itpkb, Atxn1, Elk4, Mier3, Ret, Atp8a2, Klf5, Tcf4, Cdc37l1, Slc6a20b, Adam15, Gm9887, Ybx1, Grin2b,
Slc25a12, Bmpr2, Ywhab, Pias1, Ormdl1, Nlk, Tbc1d9, Atp1b1, Slc4a4, Xpr1, Ski, Fam234b, Timm8a1, Pals1, Senp2, Klhl20, Mtpn, Ppargc1b, Plxna4, Nr6a1, Papln, Cers6, Rbpj, Prpf4b, Mal2,
Insm1, Zfpm2, Rlf, Pdgfc, Mapkap1, Matr3, Pdk3, Pak5, Jak2, Ctbp2, Adgrl2, Rs1, Patz1, Ggt7, Grem2, Gata6, Ust, Ntrk3, Mapre2, Acsl5, Cdh20, Hoxa6, Atg2b, Coq5, Mios,
Derl1, Enah, Fzd7, Cast, Wdr20, Akirin1, Otp, Pacsin1, Eif3j1, Mtf2, Dip2c, Rorb, Commd8, Tmem150c, Sytl3, Nox4, Slirp, Bltp3b, Prlr, Atp2b3, Atxn7, Nell2, Hpd, Tsc1, Gnrh1,
Cdk5r1, Sephs1, Gphn, Elavl2, Ormdl2, Ric3, Lsm12, Gtf3c2, Sfmbt1, Grik2, Frrs1, Pde5a, Cpeb4, Evi5, Cnih4, Mc1r, Tead1, Map7d1, Bcl6, Map3k5, Sfxn1, Strada, Ywhaz, Cept1, Tnpo1,
Qki, Foxf1, Ccdc117, Map3k1, Rasd1, Grm5, Mxi1, Cacng2, Hs3st3b1, Gm9881, Cadm1, Uxs1, Pde4d, Nr5a2, Hlcs, Csrp2, Pm20d1, Atp7a, Meis1, Chsy1, Rbm27

Predicted targets whose best site is 7mer-m8 (2):
Bcorl1, Rbm24

Predicted targets whose best site is 8mer (15):
Arl4c, Cux1, Elavl4, Epha4, Hnf1b, Isl2, Mmd, Nfix, Ppp2r2a, Rgs16, Shox2, Slc16a2, Vps26b, Vti1a, Wbp1l

microRNA family: miR-375-3p
